Organism: Saccharomyces cerevisiae S288C
Source: Saccharomyces Genome Database phenotype annotations

Genes whose perturbation gives this phenotype (3):
- AHA1 (Aha1p): null, classical genetics, nuclear import of Hsp82p is absent in untreated cells; similar results in the BY4741 background PMID:36260391
- CDC48 (AAA family ATPase CDC48): conditional, classical genetics, GFP-Mga2 and GFP-Spt23 nuclear import significantly inhibited at 37°C PMID:19150434
- CSE1 (importin-alpha export receptor): conditional, classical genetics, permissive temperature (30°C), importin alpha-dependent import of NLS-containing substrates is blocked PMID:9774694

Phenotype: nuclear import: absent
Transport of proteins or RNAs into or out of the nucleus.
Child terms with annotated genes: nuclear import: absent (methyl methanesulfonate) (1)
